Organism: Mus musculus
Source: Mouse Genome Informatics, Mammalian Phenotype annotations of single-gene genotypes

Genes whose perturbation gives this phenotype (36):
- Ang (angiogenin, ribonuclease, RNase A family, 5): Ang<tm1Dats>/Ang<tm1Dats> PMID:27518564
- Arhgap21 (Rho GTPase activating protein 21): Arhgap21<Gt(RRR629)Byg>/Arhgap21<+> PMID:29212046
- Asxl1 (ASXL transcriptional regulator 1): Asxl1<tm1.1Mjxu>/Asxl1<tm1.1Mjxu> PMID:24255920
- Babam1 (BRISC and BRCA1 A complex member 1): Babam1<Gt(IST11207B9)Tigm>/Babam1<Gt(IST11207B9)Tigm> PMID:25636339
- Bid (BH3 interacting domain death agonist): Bid<tm1.1Atgr>/Bid<tm1.1Atgr> PMID:22446738
- Cdh5 (cadherin 5): Cdh5<tm3(Cdh5/Ctnna1)Dvst>/Cdh5<tm3(Cdh5/Ctnna1)Dvst> PMID:24567373
- Cdk19 (cyclin dependent kinase 19): Cdk19<em1Smoc>/Cdk19<em1Smoc> PMID:35110726
- Cdk6 (cyclin dependent kinase 6): Cdk6<tm1Phin>/Cdk6<tm1Phin> PMID:21508411; Cdk6<tm2.1Phin>/Cdk6<tm2.1Phin> PMID:21508411; Cdk6<tm3.1Phin>/Cdk6<tm3.1Phin> PMID:21508411; 1 more
- Cdkn1a (cyclin dependent kinase inhibitor 1A): Cdkn1a<tm1Tyj>/Cdkn1a<tm1Tyj> PMID:10710306
- Fan1 (FANCD2/FANCI-associated nuclease 1): Fan1<tm1d(KOMP)Wtsi>/Fan1<tm1d(KOMP)Wtsi> PMID:26980189
- Fancc (Fanconi anemia, complementation group C): Fancc<tm1Mab>/Fancc<tm1Mab> PMID:9596654
- Fancd2 (Fanconi anemia, complementation group D2): Fancd2<em1Tzh>/Fancd2<em1Tzh> PMID:31078270
- Fanci (Fanconi anemia, complementation group I): Fanci<tm1.1Itl>/Fanci<tm1.1Itl> PMID:31219578
- Fubp1 (far upstream element (FUSE) binding protein 1): Fubp1<tm1.1Dlev>/Fubp1<tm1.1Dlev> PMID:26774856
- Gpc3 (glypican 3): Gpc3<tm1Fil>/? PMID:23327927
- Id1 (inhibitor of DNA binding 1, HLH protein): Id1<tm1Zhu>/Id1<tm1Zhu> PMID:17227850
- Jam2 (junction adhesion molecule 2): Jam2<tm1.2Rha>/Jam2<tm1.2Rha> PMID:21868569
- Kmt2a (lysine (K)-specific methyltransferase 2A): Kmt2a<tm1.1Mlc>/Kmt2a<tm1.1Mlc> PMID:21670200
- Lyl1 (lymphoblastomic leukemia 1): Lyl1<tm1Fsky>/Lyl1<tm1Fsky> PMID:21387538; Lyl1<tm1Mago>/Lyl1<tm1Mago> PMID:21387538
- Mecom (MDS1 and EVI1 complex locus): Mecom<tm1Aspe>/Mecom<tm1Aspe> PMID:21666053; Mecom<tm1.1Miku>/Mecom<+> PMID:22084405
- Msi2 (musashi RNA-binding protein 2): Msi2<Gt(E035H03)Wrst>/Msi2<Gt(E035H03)Wrst> PMID:21613258
- Msmp (microseminoprotein, prostate associated): Msmp<em1Jzx>/Msmp<em1Jzx> PMID:31813573
- Npm1 (nucleophosmin 1): Npm1<Gt(OST331547)Lex>/Npm1<+> PMID:21979879
- Ociad1 (OCIA domain containing 1): Ociad1<tm1.1Msin>/Ociad1<tm1.1Msin> PMID:30952670
- Pak2 (p21 (RAC1) activated kinase 2): Pak2<tm1.1Cher>/Pak2<tm1.1Cher> PMID:23335370
- Pclaf (PCNA clamp associated factor): Pclaf<tm1.1Lkd>/Pclaf<tm1.1Lkd> PMID:21844206
- Per2 (period circadian clock 2): Per2<tm1Drw>/Per2<tm1Drw> PMID:23193187
- Phf19 (PHD finger protein 19): Phf19<tm1.1Ldc>/Phf19<tm1.1Ldc> PMID:32821835
- Prkdc (protein kinase, DNA activated, catalytic polypeptide): Prkdc<tm1.1Bpcc>/Prkdc<tm1.1Bpcc> PMID:21482716
- Rapgef2 (Rap guanine nucleotide exchange factor (GEF) 2): Rapgef2<tm1.2Hous>/Rapgef2<tm1.2Hous> PMID:20595512
- Rps27l (ribosomal protein S27-like): Rps27l<Gt(IST11658B7)Tigm>/Rps27l<Gt(IST11658B7)Tigm> PMID:25144937
- Spi1 (Spi-1 proto-oncogene): Spi1<tm4.1Dgt>/Spi1<tm4.1Dgt> PMID:23395001
- Tet2 (tet methylcytosine dioxygenase 2): Tet2<tm1.1Mjxu>/Tet2<tm1.1Mjxu> PMID:21803851
- Tle4 (transducin-like enhancer of split 4): Tle4<tm1.2Dasw>/Tle4<tm1.2Dasw> PMID:25153823
- Trp53 (transformation related protein 53): Trp53<tm2Wahl>/Trp53<tm2Wahl> PMID:21724834
- Zfand2b (zinc finger, AN1 type domain 2B): Zfand2b<tm1Otin>/Zfand2b<tm1Otin> PMID:26692333

Further genes annotated to more specific terms (9):
Bloc1s2, Dkc1, Gt(ROSA)26Sor, Matn4, Mcm3, Procr, Rpl27a, Rps12, Tifab

Phenotype: abnormal hematopoietic stem cell physiology
any functional anomaly of the multipotent, self-renewing stem cells found in the bone marrow and the fetal liver; HSCs give rise to all the types of both the myeloid and lymphoid cell lineages
Identifier: MP:0010763
Synonyms: abnormal haematopoietic progenitor cell physiology; abnormal haematopoietic stem cell physiology; abnormal haemopoietic progenitor cell physiology; abnormal hematopoietic progenitor cell physiology; abnormal hemopoietic progenitor cell physiology; abnormal HSC physiology
Parent terms: is a abnormal hematopoietic system physiology
Child terms with annotated genes: abnormal hematopoietic stem cell proliferation (16); bone marrow failure (1)
